Organism: Homo sapiens
Source: miEAA, miRTarBase mature

microRNAs (18):
hsa-miR-124-3p, hsa-miR-744-5p, hsa-miR-4667-5p, hsa-miR-6852-5p, hsa-miR-4652-5p, hsa-miR-8089, hsa-miR-3144-5p, hsa-miR-6801-3p, hsa-miR-4700-5p, hsa-miR-4292, hsa-miR-6791-5p, hsa-miR-3679-3p, hsa-miR-4446-5p, hsa-miR-6810-3p, hsa-miR-6810-5p, hsa-miR-331-3p, hsa-miR-3191-3p, hsa-miR-6826-3p

microRNA set: TBX2
